common bile duct development (GO:0061009)
Danio rerio, FishEnrichr library GO Biological Process 2018

Set type: genes annotated to a Gene Ontology biological process

Genes (18):
vps33b arf6a prickle1a slx4 dnmt1 zeb2b snapc2 arf6b gpc1a atp6ap2 hnf1ba snapc4 onecut1 dkk1b rargb cdk5r1a cldn15lb wnt2bb
